Plexins (PLXN)
Drosophila melanogaster, FlyBase gene groups

Identifier: FBgg0000718
Parent terms: subgroup of Transmembrane receptors (TM-R)

Members (2):
- PlexA (Plexin A)
- PlexB (Plexin B)
